# Yeats2

Organism: Mus musculus
Source: miEAA, miRTarBase mature

microRNAs (2):
- mmu-miR-3110-5p
- mmu-miR-5125
